Organism: Rattus norvegicus
Source: Alliance of Genome Resources disease annotations
Evidence codes: IEA electronic annotation

Associated genes (1):
- Scyl2 (SCY1 like pseudokinase 2): implicated via orthology, IEA based on SCYL2 (Hsa)

Disease: arthrogryposis multiplex congenita-4
An arthrogryposis multiplex congenita that has material basis in homozygous mutation in the SCYL2 gene on chromosome 12q23.
Identifier: DOID:0080980
Synonyms: AMC4; AMCNACC; neurogenic arthrogryposis multiplex congenita 4 with agenesis of the corpus callosum; neurogenic arthrogryposis multiplex congenita with agenesis of the corpus callosum; SCYL2-RELATED DISORDER; Zain syndrome
Parent terms: is a arthrogryposis multiplex congenita
